# PMC5983613 F5

Organism: Homo sapiens
Source: Enrichr library PFOCR Pathways 2023
Set type: genes read from a pathway figure of a published paper
Resource: https://pfocr.wikipathways.org/

Genes (9):
- ACADM (acyl-CoA dehydrogenase medium chain)
- ACADS (acyl-CoA dehydrogenase short chain)
- CPT2 (carnitine palmitoyltransferase 2)
- HADH (hydroxyacyl-CoA dehydrogenase)
- HADHB (hydroxyacyl-CoA dehydrogenase trifunctional multienzyme complex subunit beta)
- HSD17B4 (hydroxysteroid 17-beta dehydrogenase 4)
- PIM1 (Pim-1 proto-oncogene, serine/threonine kinase)
- STAM (signal transducing adaptor molecule)
- XPR1 (xenotropic and polytropic retrovirus receptor 1)

Study: PMC5983613
